# Scotoma

Organism: Homo sapiens
Source: DisGeNET, all sources
Class: Finding

Score 0.1 to 0.3 (21):
HARS1 MT-TS2 MYO7A RLBP1 USH2A CLRN1 PRPF3 USH1C CIB2 ARSG WHRN FLVCR1 CDH23 PCDH15 PDZD7 OPA3 ADGRV1 CEP78 C1QTNF5 USH1G KCNV2

UMLS: C0036454
